Organism: Rattus norvegicus
Source: Gene Ontology annotations
Aspect: molecular function
Evidence codes: IEA electronic annotation; ISO sequence orthology; ISS sequence or structural similarity

Genes annotated directly (4):
- Eif3d (eukaryotic translation initiation factor 3, subunit D): enables, ISS; IEA; ISO
- Ago2 (argonaute RISC catalytic component 2): enables, ISS; IEA; ISO
- Eif4e2 (eukaryotic translation initiation factor 4E family member 2): enables, IEA; ISO
- Eif4e (eukaryotic translation initiation factor 4E): enables, ISS; ISO

GO term: mRNA cap binding
Binding to a 7-methylguanosine (m7G) group or derivative located at the 5' end of an mRNA molecule.
Identifier: GO:0098808
Parent terms: is a RNA cap binding; is a mRNA binding
